# PMC9838129-JEV2-11-12272-s003.xlsx-non Significant In KIT-EVs-Gene Names KIT

Organism: Homo sapiens
Source: Enrichr library Rummagene kinases
Set type: gene sets mined from supplementary tables of open-access papers
Resource: https://rummagene.com/

Genes (327):
AARS1, ACLY, ACTB, ACTG1, ACTN1, ACTN4, ACTR2, ACTR3, ADAM10, ADSS2, AFDN, AHCY, AIF1, AKR1A1, ALDH9A1, ALDOA, ANO6, ANPEP, ANXA1, ANXA11, ANXA4, ANXA5, ANXA7, AP2A1, APEH,
ARF6, ARHGAP18, ARHGAP25, ARHGDIA, ARHGEF1, ARPC1B, ARPC2, ARPC3, ARPC5L, ATIC, ATP1B3, ATP2B1, ATP5F1A, BASP1, BIN2, BLVRA, BROX, CAB39, CACNA2D2, CALB2, CALR, CAP1, CAPG, CAPN1, CAPNS1,
CAPZA1, CAPZA2, CAPZB, CAST, CCT2, CCT3, CCT4, CCT5, CCT6A, CCT8, CD276, CD46, CD55, CD63, CD84, CD9, CDC37, CFL1, CHMP4B, CHMP4BP1, CHMP5, CKB, CLIC1, CLIC4, CMPK1,
CNDP2, CNN2, CNP, CORO1A, CORO1B, CORO1C, COTL1, CPNE8, CSE1L, CTSD, CYRIB, DBNL, DDOST, DNAJA2, DNAJB1, DOCK10, DPP3, DSTN, EEF1D, EEF1G, EEF2, EFHD2, EHD1, EHD4, ENO1,
ENPP3, EPB41, EPHB1, ERBIN, F2, FABP5, FABP5P3, FASN, FERMT2, FERMT3, FHL1, FLOT1, FLOT2, FMNL1, FSCN1, FYB1, G6PD, GAPDH, GART, GDI1, GGT5, GLIPR2, GLOD4, GLUL, GOT1,
GPRC5C, GPX4, GRB2, GRN, GSR, GSS, GSTP1, HCLS1, HNRNPA2B1, HNRNPU, HSP90AA1, HSP90AA4P, HSP90AB1, HSP90AB3P, HSPA4, HSPA5, HSPA8, HSPB1, HSPD1, HSPE1, HSPH1, ICAM1, IDH1, IL1RAP, IST1,
ITGB3, KIF14, KIF23, KRT1, KRT10, KRT16, KRT2, KRT5, KRT9, LAP3, LASP1, LAT2, LCP1, LDHA, LDHB, LGALS1, LGALS3BP, LIMS1, LRP4, LYN, MDH2, MIF, MINK1, MITD1, MPP1,
MSN, MTHFD1, MVB12B, MYH9, MYO1F, NAP1L1, NAP1L4, NAPA, NARS1, NECTIN2, NEDD4, NF2, NHERF1, NIBAN1, NIBAN2, NSFL1C, OTUB1, P4HB, PACSIN2, PAFAH1B1, PAICS, PARK7, PCBP1, PCNA, PDCD10,
PDCD6, PDCD6IP, PDIA3, PDXK, PEBP1, PEPD, PFKP, PFN1, PGAM1, PGAM4, PGD, PGLS, PHACTR4, PHGDH, PITPNB, PKM, PLEK, PLXNB2, PNP, PPIA, PPP1CA, PPP1CC, PPP1R18, PRC1, PRDX1,
PRDX6, PRKAR1A, PRKAR2A, PROCR, PSAP, PSAT1, PSMA2, PSMA5, PSMA6, PSMB2, PSMC3, PTGES3, PTPN6, PTPRA, PTPRK, PYCARD, RAB1A, RAB32, RAB5B, RAC2, RACGAP1, RACK1, RALA, RANBP1, RAP1A,
RAP1B, RAP1BL, RASA3, RASAL3, RHOA, RHOG, RNH1, RPL18, RPLP2, RPN1, RPS18, RPS3, RPS8, RRAS, SDCBP, SEMA7A, SEPTIN7, SEPTIN9, SERPINB1, SH3BGRL, SH3KBP1, SLC38A2, SNAP29, SNX5, SNX9,
SPART, SPN, SRI, STAT1, STIP1, STK10, STK24, STK26, STMN1, STOM, STXBP3, SYK, TAGLN2, TBCA, TBXT, TCP1, TESC, TLN1, TMSB10, TMSB4X, TNPO1, TPM3, TPM4, TPT1, TPT1P8,
TSG101, TUBA1B, TWF1, TWF2, TXN, TYMS, UBA1, UNC13D, USP5, VANGL1, VASP, VCL, VCP, VIM, VPS37B, WAS, WDR1, WIPF1, YARS1, YWHAB, YWHAE, YWHAG, YWHAH, YWHAQ, YWHAZ,
ZC3HAV1, ZYX

Study: PMC9838129
